Organism: Homo sapiens
Source: Harmonizome dataset Pathway Commons Protein-Protein Interactions
Set type: interacting protein
Association: protein-protein associations from low-throughput or high-throughput protein-protein interaction data
Measurement: association by data aggregation

Genes (135):
DLG4, SDC4, EIF3A, SERPINA1, ELANE, GNAL, USP3, UBC, TIMP1, C1QC, F9, LPL, CALR, APOA1, C1QB, APOC3, MAPK8IP2, APBB1, AGRN, CTSG, SDC1, GNA13, EIF3I, MMP15, HSPG2,
GPC2, CUBN, EIF3B, FBXO6, MMP17, NOTCH3, MMP16, ANAPC10, BACE1, WNT3A, NOS1AP, RIMBP2, APOA2, APBA2, SNX17, CCN2, ANKS1B, SDC3, DAB1, GIPC1, PDGFB, GPC4, SYNJ2BP, PLAT, PLAUR,
CACNA1A, HSP90B1, CD82, ITGB5, APOC2, GRIN2A, LTF, MMP9, GPC1, GPC5, CANX, SNRNP70, MDK, PXN, PSEN2, SERPINA3, EIF3H, SCN3A, CALCR, ITGAV, PDIA2, APOB, PLAU, NCSTN, APOA5,
DAB2, F8, LIPC, PSENEN, ITGB3, MMP13, KAT5, ITGB1BP1, VCL, PRKCA, APOE, RANBP9, SDC2, YWHAG, GPC3, LRPAP1, SHC1, APOA4, A2M, CC2D1A, PKLR, PSEN1, CBR3, APP, C4BPA,
MBL2, MMP25, SKIL, EIF3D, EIF3G, GPC6, GTPBP1, WDTC1, EIF4G1, APH1B, COPS5, MMP24, FURIN, MAPRE1, C1QA, SERPINE1, SRC, CAV1, PRKACA, CHFR, GULP1, EIF3C, MAPK8IP1, HNRNPDL, C3,
TOR1AIP2, FCN2, THBS1, NXN, PID1, ANXA6, MMP14, HSP90AA1, PRRC2B, RIC8B

Gene list: LRP1
low density lipoprotein receptor-related protein 1. The protein encoded by this gene is an endocytic receptor involved in several cellular processes, including intracellular signaling, lipid homeostasis, and clearance of apoptotic cells. In addition, the encoded protein is necessary for the A2M-mediated clearance of secreted amyloid precursor protein and beta-amyloid, the main component of amyloid plaques found in Alzheimer patients. Expression of this gene decreases with age and has been found to be lower than controls in brain tissue from Alzheimer patients. [provided by RefSeq, Jan 2010] (NCBI Entrez Gene Database, 4035)
Link: http://www.ncbi.nlm.nih.gov/gene/4035
